MP:0001900 impaired synaptic plasticity
Mus musculus, Enrichr library MGI Mammalian Phenotype 2017

Set type: genes associated with a phenotype

Genes (31):
Adcy1, Add2, Bdnf, Clcn3, Clip2, Dbn1, Dpysl4, Ehmt1, Elfn1, Gria1, Gria2, Grin2b, Grn, Kif17, Ksr1, Map6, Mbnl2, Nlgn3, Ntrk2, Pick1, Pip5k1c, Plat, Rasgrf1, Rims1, Shank3,
Stx1a, Syngr1, Thrb, Tnc, Usp14, Vldlr
